Gene list: cleavage furrow ingression (GO:0036090)
Species: Drosophila melanogaster
Database: FlyEnrichr library GO Biological Process GeneRIF Predicted zscore
Set type: genes predicted for the term from their co-expression with genes already linked to it

Genes (29):
Arf1, arm, ball, Brf, BubR1, Ced-12, cos, Dd, ema, emb, fu, Gcn5, Git, hyx, IntS14, Iswi, par-6, pav, Pp1-87B, Prp19, Rab11, Rab35, sax, sti, sxc,
thoc5, vimar, Vps35, XNP
